Organism: Caenorhabditis elegans
Source: WormEnrichr library GO Biological Process AutoRIF Predicted zscore
Set type: genes predicted for the term from their co-expression with genes already linked to it

Genes (200):
aat-5 abts-3 acy-2 aex-3 aexr-3 amt-3 apt-9 arcp-1 arrd-17 arrd-6 avr-14 bug-1 C03H5.6 C26D10.6 C34B4.3 cab-1 cah-2 cal-4 camt-1 ccb-1 cdka-1 cest-19 cha-1 cho-1 ckk-1
ckr-2 clh-2 clip-1 cmk-1 cpna-5 daf-37 dgk-1 dgk-5 DH11.5 dmsr-1 dmsr-8 dop-1 dop-2 dop-5 drn-1 dyn-1 eat-4 egl-2 egl-21 egl-47 egl-8 exp-2 F10E7.9 F19C6.3 F20A1.4
F20D6.8 F21D12.3 F28E10.1 F32B5.7 F54C9.7 F54G2.1 F57C7.4 flp-1 flp-9 frm-8 frpr-9 gar-1 gar-2 gbb-1 gbb-2 glb-24 glb-25 glc-3 glr-5 gpa-3 gpa-7 gpcp-1 H01G02.3 H10E21.5 hif-1
ida-1 ilcr-1 inx-1 jip-1 jnk-1 K02F2.5 K05F1.6 K09E4.4 kcc-2 kcnl-1 kcnl-2 kcnl-3 kin-1 klp-4 kvs-1 kvs-3 lev-10 lgc-38 lgc-39 lgc-56 lgc-57 lgc-58 lim-9 lite-1 madd-4
marc-5 mec-1 mec-18 mfsd-6 mgl-3 mpz-1 nca-2 ncx-4 nep-11 nep-21 nep-26 nhr-1 nlp-13 nlp-14 nlp-18 nlp-8 npr-16 npr-18 npr-2 npr-29 npr-3 npr-7 nrsn-1 nrx-1 nssp-70
olrn-1 pde-1 pde-3 pde-4 pdf-1 pdfr-1 pghm-1 pitp-1 plc-1 pll-1 prhg-1 ptl-1 qui-1 R13H7.2 rab-3 rbf-1 rga-6 rgs-6 rimb-1 rpy-1 sad-1 sbt-1 scd-2 seb-3 shk-1
shl-1 sipa-1 slo-2 snt-3 snt-4 sol-1 srsy-2 ssr-2 sue-1 sul-2 syd-1 T12A7.2 T28D6.5 tag-180 tax-6 tbc-16 tbc-8 tom-1 tpa-1 trk-1 trp-2 twk-17 twk-43 tyra-3 ubc-17
unc-1 unc-10 unc-103 unc-104 unc-13 unc-14 unc-18 unc-2 unc-25 unc-36 unc-41 unc-43 unc-58 unc-7 unc-73 unc-77 unc-79 unc-80 unc-9 VM106R.1 W05H12.1 Y73F8A.5 ZC443.4 ZC581.9 ZK265.7

Gene list: olfactory learning (GO:0008355)
